Organism: Rattus norvegicus
Source: Rat Genome Database disease ontology annotations
Evidence codes: ISO sequence orthology

Genes annotated directly (3):
- Mbl2 (mannose binding lectin 2): ISO PMID:17470593
- Ido1 (indoleamine 2,3-dioxygenase 1): ISO PMID:23853597
- Ltf (lactotransferrin): ISO from CTD PMID:16640825

Disease: vulvovaginal candidiasis
A candidiasis that involves fungal infection of the vaginal mucous membranes in women caused by Candida albicans. The symptoms include intense vulval pruritus, burning, erythema and dyspareunia associated with a creamy white, curd-like discharge.
Identifier: DOID:2272
Synonyms: candidal cervix; candidal vulvovaginitis; candidiasis of vulva and vagina; monilial vaginitis; monilial vulvovaginitis; vulvovaginal candidiases
Parent terms: is a candidiasis; is a vulvovaginitis
